# AKAP5

Organism: Homo sapiens
Source: Harmonizome dataset Pathway Commons Protein-Protein Interactions
Set type: interacting protein
Association: protein-protein associations from low-throughput or high-throughput protein-protein interaction data
Measurement: association by data aggregation

A kinase (PRKA) anchor protein 5. The A-kinase anchor proteins (AKAPs) are a group of structurally diverse proteins, which have the common function of binding to the regulatory subunit of protein kinase A (PKA) and confining the holoenzyme to discrete locations within the cell. This gene encodes a member of the AKAP family. The encoded protein binds to the RII-beta regulatory subunit of PKA, and also to protein kinase C and the phosphatase calcineurin. It is predominantly expressed in cerebral cortex and may anchor the PKA protein at postsynaptic densities (PSD) and be involved in the regulation of postsynaptic events. It is also expressed in T lymphocytes and may function to inhibit interleukin-2 transcription by disrupting calcineurin-dependent dephosphorylation of NFAT. [provided by RefSeq, Jul 2008] (NCBI Entrez Gene Database, 9495)

Genes (98):
- MAP2 (microtubule associated protein 2)
- HADH (hydroxyacyl-CoA dehydrogenase)
- PRKAR2B (protein kinase cAMP-dependent type II regulatory subunit beta)
- AKAP19 (A-kinase anchoring protein 19)
- SYNCRIP (synaptotagmin binding cytoplasmic RNA interacting protein)
- CALM1 (calmodulin 1)
- ADCY7 (adenylate cyclase 7)
- HSP90AA1 (heat shock protein 90 alpha family class A member 1)
- PRKACB (protein kinase cAMP-activated catalytic subunit beta)
- ADCY5 (adenylate cyclase 5)
- ADCY2 (adenylate cyclase 2)
- IFT122 (intraflagellar transport 122)
- TUBB8 (tubulin beta 8 class VIII)
- AKAP11 (A-kinase anchoring protein 11)
- RET (ret proto-oncogene)
- ADCY9 (adenylate cyclase 9)
- GAPDH (glyceraldehyde-3-phosphate dehydrogenase)
- PDE4D (phosphodiesterase 4D)
- WDR19 (WD repeat domain 19)
- RXFP1 (relaxin family peptide receptor 1)
- ADCY8 (adenylate cyclase 8)
- AKAP7 (A-kinase anchoring protein 7)
- AKAP1 (A-kinase anchoring protein 1)
- GCDH (glutaryl-CoA dehydrogenase)
- GNAI2 (G protein subunit alpha i2)
- RPL4 (ribosomal protein L4)
- CMBL (carboxymethylenebutenolidase homolog)
- HSPA6 (heat shock protein family A (Hsp70) member 6)
- NXPE4 (neurexophilin and PC-esterase domain family member 4)
- ADCY3 (adenylate cyclase 3)
- CAMK2A (calcium/calmodulin dependent protein kinase II alpha)
- CCT8 (chaperonin containing TCP1 subunit 8)
- CDK5RAP2 (CDK5 regulatory subunit associated protein 2)
- ADCY10 (adenylate cyclase 10)
- CAMK2G (calcium/calmodulin dependent protein kinase II gamma)
- PDE4DIP (phosphodiesterase 4D interacting protein)
- RPS18 (ribosomal protein S18)
- CPOX (coproporphyrinogen oxidase)
- FASN (fatty acid synthase)
- PRKACA (protein kinase cAMP-activated catalytic subunit alpha)
- WDR35 (WD repeat domain 35)
- GNAI3 (G protein subunit alpha i3)
- ADCY1 (adenylate cyclase 1)
- AKAP9 (A-kinase anchoring protein 9)
- FLNA (filamin A)
- HSPA8 (heat shock protein family A (Hsp70) member 8)
- HSPA1B (heat shock protein family A (Hsp70) member 1B)
- FUS (FUS DNA/RNA binding protein)
- TUBB (tubulin beta class I)
- DYNLL1 (dynein light chain LC8-type 1)
- VAPB (VAMP associated protein B and C)
- HSPA1L (heat shock protein family A (Hsp70) member 1 like)
- CAMK2D (calcium/calmodulin dependent protein kinase II delta)
- PALM2AKAP2 (PALM2 and AKAP2 fusion)
- LDHA (lactate dehydrogenase A)
- PRKG1 (protein kinase cGMP-dependent 1)
- PRKCA (protein kinase C alpha)
- ADCY6 (adenylate cyclase 6)
- CCT3 (chaperonin containing TCP1 subunit 3)
- DCAF7 (DDB1 and CUL4 associated factor 7)
- DLG4 (discs large MAGUK scaffold protein 4)
- ALB (albumin)
- DYRK1A (dual specificity tyrosine phosphorylation regulated kinase 1A)
- DLG1 (discs large MAGUK scaffold protein 1)
- PRKAR1A (protein kinase cAMP-dependent type I regulatory subunit alpha)
- ADRB2 (adrenoceptor beta 2)
- HSP90AB1 (heat shock protein 90 alpha family class B member 1)
- PPP3CA (protein phosphatase 3 catalytic subunit alpha)
- GNAL (G protein subunit alpha L)
- GNAI1 (G protein subunit alpha i1)
- PYCR2 (pyrroline-5-carboxylate reductase 2)
- IQGAP1 (IQ motif containing GTPase activating protein 1)
- TULP3 (TUB like protein 3)
- GNAS (GNAS complex locus)
- PRKAR1B (protein kinase cAMP-dependent type I regulatory subunit beta)
- MAPRE1 (microtubule associated protein RP/EB family member 1)
- TUBB4B (tubulin beta 4B class IVb)
- CAMK2B (calcium/calmodulin dependent protein kinase II beta)
- PRKAR2A (protein kinase cAMP-dependent type II regulatory subunit alpha)
- ADCY4 (adenylate cyclase 4)
- LDHB (lactate dehydrogenase B)
- ACTB (actin beta)
- GPR161 (G protein-coupled receptor 161)
- KCNJ2 (potassium inwardly rectifying channel subfamily J member 2)
- IFT140 (intraflagellar transport 140)
- GABRB3 (gamma-aminobutyric acid type A receptor subunit beta3)
- CCT2 (chaperonin containing TCP1 subunit 2)
- TTC21B (tetratricopeptide repeat domain 21B)
- RPS3 (ribosomal protein S3)
- GNAZ (G protein subunit alpha z)
- GABRB1 (gamma-aminobutyric acid type A receptor subunit beta1)
- RPS2 (ribosomal protein S2)
- PRKACG (protein kinase cAMP-activated catalytic subunit gamma)
- VAPA (VAMP associated protein A)
- ARRB2 (arrestin beta 2)
- PPP3R1 (protein phosphatase 3 regulatory subunit B, alpha)
- UBC (ubiquitin C)
- TRAP1 (TNF receptor associated protein 1)

Link: http://www.ncbi.nlm.nih.gov/gene/9495
